Tliltocatl vagans: curated Gene Ontology annotations
Source: UniProt-GOA
Evidence codes: IDA direct assay; TAS traceable author statement

hyalurononglucosaminidase activity (molecular function, GO:0004415)
- J9XYC6 (Hyaluronidase BvHyal): enables, IDA (has input hyaluronate) PMID:22982117

venom-mediated disruption of extracellular matrix in another organism (biological process, GO:0044523)
- J9XYC6: involved in, TAS PMID:22982117

extracellular region (cellular component, GO:0005576)
- J9XYC6: located in, IDA PMID:22982117
